Organism: Homo sapiens
Source: Enrichr library GTEx Tissues V8 2023
Set type: genes expressed above or below average in a tissue or tissue sample
Resource: https://gtexportal.org/home/

Up-regulated or higher (100):
- AHNAK2 (AHNAK nucleoprotein 2)
- TYR (tyrosinase)
- STARD5 (StAR related lipid transfer domain containing 5)
- FLG2 (filaggrin 2)
- XG (Xg glycoprotein (Xg blood group))
- GSDMA (gasdermin A)
- LCE2D (late cornified envelope 2D)
- DLX5 (distal-less homeobox 5)
- LCE2A (late cornified envelope 2A)
- DLX3 (distal-less homeobox 3)
- PSAPL1 (prosaposin like 1)
- FLG (filaggrin)
- ASPRV1 (aspartic peptidase retroviral like 1)
- TUFT1 (tuftelin 1)
- LCE1D (late cornified envelope 1D)
- POF1B (POF1B actin binding protein)
- SACK1G (scaffolding CK1 anchoring protein G)
- IL36RN (interleukin 36 receptor antagonist)
- CASP14 (caspase 14)
- CALML5 (calmodulin like 5)
- GAN (gigaxonin)
- KLC3 (kinesin light chain 3)
- RDH12 (retinol dehydrogenase 12)
- HELT (helt bHLH transcription factor)
- SERPINA12 (serpin family A member 12)
- KLK11 (kallikrein related peptidase 11)
- CTNNBIP1 (catenin beta interacting protein 1)
- LY6G6C (lymphocyte antigen 6 family member G6C)
- LCE4A (late cornified envelope 4A)
- TRPM1 (transient receptor potential cation channel subfamily M member 1)
- TGM5 (transglutaminase 5)
- IL37 (interleukin 37)
- PKP1 (plakophilin 1)
- TMEM86A (transmembrane protein 86A)
- RAB40C (RAB40C, member RAS oncogene family)
- DMKN (dermokine)
- KLK5 (kallikrein related peptidase 5)
- DCT (dopachrome tautomerase)
- EPHB3 (EPH receptor B3)
- DAPL1 (death associated protein like 1)
- TRIM35 (tripartite motif containing 35)
- KPLCE (KPRP N-terminal and LCE C-terminal like protein)
- SLC24A5 (solute carrier family 24 member 5)
- CLDN1 (claudin 1)
- HS3ST6 (heparan sulfate-glucosamine 3-sulfotransferase 6)
- LCE1C (late cornified envelope 1C)
- KRTAP20-1 (keratin associated protein 20-1)
- ALOXE3 (arachidonate epidermal lipoxygenase 3)
- ACER1 (alkaline ceramidase 1)
- TRIM29 (tripartite motif containing 29)
- SBSN (suprabasin)
- KRT10 (keratin 10)
- LCE2C (late cornified envelope 2C)
- TMPRSS13 (transmembrane serine protease 13)
- EPPK1 (epiplakin 1)
- TNS4 (tensin 4)
- KLK7 (kallikrein related peptidase 7)
- KRTDAP (keratinocyte differentiation associated protein)
- MLANA (melan-A)
- PERP (p53 apoptosis effector related to PMP22)
- C5orf46 (chromosome 5 open reading frame 46)
- LCE6A (late cornified envelope 6A)
- ADGRF4 (adhesion G protein-coupled receptor F4)
- LCE1E (late cornified envelope 1E)
- LIPM (lipase family member M)
- SLC46A2 (solute carrier family 46 member 2)
- SERPINB8 (serpin family B member 8)
- THEM5 (thioesterase superfamily member 5)
- KLK9 (kallikrein related peptidase 9)
- MYCL (MYCL proto-oncogene, bHLH transcription factor)
- AADACL2 (arylacetamide deacetylase like 2)
- PNLIPRP3 (pancreatic lipase related protein 3)
- PPP1R13L (protein phosphatase 1 regulatory subunit 13 like)
- KRT80 (keratin 80)
- LYPD5 (LY6/PLAUR domain containing 5)
- XKRX (XK related X-linked)
- ALOX12B (arachidonate 12-lipoxygenase, 12R type)
- DSP (desmoplakin)
- IL36B (interleukin 36 beta)
- ABCA12 (ATP binding cassette subfamily A member 12)
- IL17RE (interleukin 17 receptor E)
- CAMSAP3 (calmodulin regulated spectrin associated protein family member 3)
- LCE2B (late cornified envelope 2B)
- LCE1F (late cornified envelope 1F)
- EFNA3 (ephrin A3)
- TINCR (TINCR ubiquitin domain containing)
- LCE1A (late cornified envelope 1A)
- IFFO2 (intermediate filament family orphan 2)
- LAMB4 (laminin subunit beta 4)
- KRT23 (keratin 23)
- CDSN (corneodesmosin)
- NKPD1 (NTPase KAP family P-loop domain containing 1)
- LCE1B (late cornified envelope 1B)
- KPRP (keratinocyte proline rich protein)
- IL20RA (interleukin 20 receptor subunit alpha)
- HOPX (HOP homeobox)
- FGF22 (fibroblast growth factor 22)
- BNIPL (BCL2 interacting protein like)
- DSG1 (desmoglein 1)
- C6orf15 (chromosome 6 open reading frame 15)

Gene list: Skin - Sun Exposed (Lower Leg) Female 20-29
